# focal epithelial hyperplasia

Organism: Homo sapiens
Source: Harmonizome dataset DISEASES Text-mining Gene-Disease Association Evidence Scores
Set type: disease
Association: gene-disease associations from automated text-mining of biomedical literature
Measurement: association by text-mining

A viral infectious disease that results_in infection located_in mouth, has_material_basis_in human papillomavirus (types 13 or 32), has_symptom papules or nodules in the oral cavity. (Human Disease Ontology, DOID_5362)

Genes (16):
CYS1, PRSS21, FGF8, GLI3, GLI2, IHH, GP6, GP5, MLN, GLI1, TP53, SHH, ADA, IFNB1, CD4, FGF2
